Organism: Drosophila melanogaster
Source: Gene Ontology annotations
Aspect: biological process
Evidence codes: ISS sequence or structural similarity

Genes annotated directly: involved in, ISS (4):
- PGAP1 (Post-GPI attachment to proteins 1)
- PGAP2 (Post-GPI attachment to proteins 2)
- PGAP3 (Post-GPI attachment to proteins 3)
- PGAP5 (Post-GPI attachment to proteins 5)

GO term: GPI anchor remodelling
Any process leading to the modification of the GPI-anchor after its transfer and attachment to a protein.
Identifier: GO:0120574
Parent terms: is a protein maturation; part of GPI anchored protein biosynthesis
